# ZNF74 (zinc finger protein 74)

Organism: Homo sapiens
Source: ChEA3, GTEx co-expression library
Content: the 300 genes whose expression follows the factor's most closely across GTEx samples

Co-expressed genes (300):
CTBP1, RBM4B, IRF2BP1, FIZ1, ZNF517, MANEAL, CRMP1, KLHL22, PRR36, ZNF785, ZNF248, TMEM25, BEGAIN, AGAP3, DTX3, KHDC1, TSPYL3, FAM171A2, SLC2A11, NAT14, DFFB, ZNF285, GPRASP3, FBXO44, AP3B2,
CPT1C, TBC1D24, APBB1, CELF3, CLSTN1, KNDC1, TMEM240, IRGQ, GDI1, SEZ6L2, PCNX2, BTBD2, TTBK1, CNTNAP1, SCAMP5, PRRT1, UNC13A, NEXMIF, ANKS3, SEMA4F, KIAA0513, UNC79, BRSK2, TRAPPC2, REEP2,
NPRL2, TTC3, CLIP3, ADGRL1, SLC25A22, ZNF540, FAXC, MAGEF1, PPP2R5B, ATP13A2, SALL2, PELI3, KLC2, DEF8, AMIGO1, ZNF835, MYPOP, PRRT3, AJM1, CAMK2N2, RHBDL1, KCTD6, WDR17, ACTL6B, ZNF48,
TSPOAP1, GPR162, VPS26B, B4GALNT4, CACNB3, PSPN, ABHD14A, SPTBN4, CRTC1, VAMP2, SLC25A14, LINC00665, LHFPL4, ZNF576, DENND6B, ARHGDIG, SLC22A17, GPRASP2, SPOUT1, STX1A, EID2B, MAPT, CROCCP3, GDAP1L1, CELF4,
GNB5, RIPPLY2, AMER3, TRO, TRIM46, ATP6V0A1, MAPK8IP2, GPRIN1, SARM1, TMEM59L, GNRHR2, GBA1LP, TCEAL2, C14orf132, CALCOCO2, ABCC10, GPRASP1, PRKAA1, KPTN, RNF215, FBXO41, TNK2, RABL6, CAMTA2, GPR19,
RAB39B, ADGRB3, CDIP1, L3MBTL2, LZTS3, ZNF133, JPH4, ARK2C, ZNF775, LINC02449, PRRT2, SYNGR1, SYT3, GOLGA7B, STMN3, ZNF30, APBA2, BRF1, ZC3H12B, EIF4A2, PPM1H, UNC80, UNC5A, SV2A, TCEAL6,
ZGLP1, GPR148, NEURL4, RUNDC3A, TLE5, MORN4, GNAZ, MAGEE2, TEF, ZSCAN26, KIF1A, PTPRN, YPEL4, NYAP1, SLC6A17, ROGDI, RAB26, SLC35F3, CACNA1B, PPFIA3, SLC7A14, PAFAH1B3, TMEM198, TTC7B, STXBP1,
CELSR3, ZNF582-DT, RPAP2, ADD2, PYGO2, RNF187, BSN, ZNF444, UBAP1L, ATP8A2, SRGAP3, MAPK8IP3, FRRS1L, LAGE3, PDZD4, LINC02693, STX1B, TMEM161B-DT, PPP1R37, EVL, DNAJC5, MIR770, IQSEC3, POU6F1, L3MBTL1,
JAKMIP3, KSR2, FBXL15, SERGEF, C2CD2L, BRSK1, RTL5, EHMT2, CDH10, RBM10, ACAP3, DNM1, GRIPAP1, GDAP1, FBLL1, KBTBD6, NLGN2, ATCAY, ZNF605, ZC3H8, MAGEE1, RIC3, SVOP, P4HTM, RUSC1,
CBX6, MAPRE3, SNAP91, LINC01750, ZNF510, USP22, KCNQ2, MAPK9, DNAJC27-AS1, ATXN7L3B, CAMKK1, PURG, DLG4, FAM241B, SMIM18, TMEM179, MADD, LRRC4B, LINC01567, KCNT1, DHPS, KIAA0408, PAK5, KLC1, SLC8A2,
LMTK3, MAST1, FAM131B, BCL7A, NBEA, GPR61, SLC12A5, NUDCD3, B4GALNT1, CEND1, ZNF157, IQSEC2, PPP1R3F, HARS1, SMCR5, NECAP1, SYP, CLASP2, ATP6V0E2, PDZD7, MLF2, ARL10, CALM1, GNG4, CACNG7,
STOX2, PABPC1L2A, LYSMD2, KIFC2, GATD1, ZIM2-AS1, ELAVL3, DPP6, RTN4R, SH3GL2, SNPH, ZNF497, TRIM9, SOX12, FDX2, LRRC74BNL, SBK1, ENTREP3, SHE, SAMD14, ZNF667, RTN1, BEX2, ZNF781, NALF1
